GO term: tRNA re-export from nucleus
Species: Sus scrofa
Database: Gene Ontology annotations
Description: The directed movement from the nucleus to the cytoplasm of a tRNA that was previously exported to the cytoplasm and then imported back into the nucleus. The processes of primary tRNA export and secondary export (re-export) can be distinguished because in organisms in which tRNA splicing occurs in the cytoplasm, the export of a mature tRNA must occur by re-export.
Identifier: GO:0071528
Synonyms: tRNA reexport from nucleus
Parent terms: is a tRNA export from nucleus
Aspect: biological process
Evidence codes: IEA electronic annotation

Genes annotated directly (1):
- XPOT (exportin for tRNA): involved in, IEA
